cutaneous leishmaniasis
Rattus norvegicus, Rat Genome Database disease ontology annotations

A leishmaniasis that involves skin infection caused by Leishmania species, resulting in one or more cutaneous lesions.

Identifier: DOID:9111
Synonyms: American Leishmaniasis; Asian desert cutaneous leishmaniasis; Cutaneous Leishmaniases; leproid leishmaniasis; New World Leishmaniasis; Old World Leishmaniasis
Parent terms: is a leishmaniasis
Child terms with annotated genes: mucocutaneous leishmaniasis (3)
Evidence codes: ISO sequence orthology

Genes annotated directly (28):
- Cat (catalase): ISO PMID:9892499
- Ccl2 (C-C motif chemokine ligand 2): ISO from CTD PMID:20102417
- Ccr1 (C-C motif chemokine receptor 1): ISO PMID:12874303
- Ccr2 (C-C motif chemokine receptor 2): ISO PMID:12874303
- Ccr5 (C-C motif chemokine receptor 5): ISO PMID:23632983
- Cd163 (CD163 molecule): ISO PMID:32023254
- Cd274 (CD274 molecule): ISO PMID:16358363
- Col1a1 (collagen type I alpha 1 chain): ISO PMID:25562121
- Foxp3 (forkhead box P3): ISO PMID:29205403
- Ifng (interferon gamma): ISO from CTD PMID:20102417 | treatment, ISO PMID:27999013
- Il10 (interleukin 10): ISO from CTD PMID:20102417; ISO PMID:29205403
- Il13 (interleukin 13): treatment, ISO PMID:12739821; ISO PMID:18924210
- Il17a (interleukin 17A): ISO PMID:29205403
- Il1b (interleukin 1 beta): ISO from CTD PMID:20102417
- Il23a (interleukin 23 subunit alpha): ISO PMID:29078003
- Il4 (interleukin 4): ISO from CTD PMID:20102417
- Klrk1 (killer cell lectin like receptor K1): treatment, ISO PMID:26290604
- Ltb (lymphotoxin beta): ISO PMID:17911622
- Mmp2 (matrix metallopeptidase 2): ISO from CTD PMID:21091666 | treatment, ISO PMID:21091666
- Pdcd1lg2 (programmed cell death 1 ligand 2): ISO PMID:16358363
- Pik3cd (phosphatidylinositol-4,5-bisphosphate 3-kinase, catalytic subunit delta): treatment, ISO PMID:27999013
- Slc11a1 (solute carrier family 11 member 1): ISO PMID:20089160
- Sod1 (superoxide dismutase 1): ISO PMID:9892499
- Stat4 (signal transducer and activator of transcription 4): ISO PMID:10458767
- Tlr2 (toll-like receptor 2): ISO PMID:20493664
- Tlr4 (toll-like receptor 4): ISO PMID:20493664
- Tlr9 (toll-like receptor 9): ISO PMID:20493664
- Tnf (tumor necrosis factor): ISO from CTD PMID:20102417

Shown not to apply (3):
- Ccr5 : no association, ISO PMID:17214851
- Lta (lymphotoxin alpha)
- Tnf : no association, ISO PMID:16950634

Further genes annotated to more specific terms (1):
Lta
